Organism: Rattus norvegicus
Source: Gene Ontology annotations
Aspect: molecular function
Evidence codes: IBA biological aspect of ancestor; IDA direct assay; IEA electronic annotation; ISO sequence orthology; ISS sequence or structural similarity

Genes annotated directly (3):
- Ptgdr: enables, IDA PMID:10448933; IEA; IBA; ISO
- Ptgdr2: enables, ISS; IBA; ISO
- Ptgdrl1: enables, IDA PMID:10448933; IEA; IBA; ISO

GO term: prostaglandin D receptor activity
Combining with prostaglandin D (PGD(2)) to initiate a change in cell activity.
Identifier: GO:0004956
Synonyms: PGD(2) receptor activity
Parent terms: is a prostaglandin receptor activity
